# granulocyte-macrophage colony-stimulating factor signaling pathway

Organism: Gallus gallus
Source: Gene Ontology annotations
Aspect: biological process
Evidence codes: IBA biological aspect of ancestor; IEA electronic annotation

The series of molecular signals initiated by the binding of the cytokine granulocyte macrophage colony-stimulating factor (GM-CSF) to its receptor on the surface of a target cell, and ending with the regulation of a downstream cellular process, e.g. transcription. GM-CSF binds to a heterodimer receptor (CSF2R) consisting of an alpha ligand-binding subunit, and a common beta subunit that is shared with other cytokine receptors.

Genes annotated directly (3):
- CRCBL (cytokine receptor common subunit beta-like): involved in, IBA
- CSF2RB (colony stimulating factor 2 receptor beta common subunit): involved in, IBA
- JAK2 (Janus kinase 2): involved in, IEA

Identifier: GO:0038157
Synonyms: CSF2 signaling pathway; GM-CSF receptor signaling pathway; GM-CSF signaling pathway; granulocyte-macrophage colony-stimulating factor receptor signaling pathway
Parent terms: is a cytokine-mediated signaling pathway
